GO term: plus-end directed microtubule sliding
Species: Schizosaccharomyces pombe
Database: Gene Ontology annotations
Description: The movement of one microtubule along another microtubule, where the motion is directed towards the plus ends of the microtubules.
Identifier: GO:0031535
Parent terms: is a microtubule sliding
Aspect: biological process
Evidence codes: IDA direct assay

Genes annotated directly (1):
- klp2 (kinesin-14 family minus-end directed microtubule motor Klp2): involved in, IDA (part of mitotic spindle midzone assembly) PMID:17254972
